Organism: Arabidopsis thaliana
Source: Gene Ontology annotations
Aspect: biological process
Evidence codes: IBA biological aspect of ancestor; IEA electronic annotation

Genes annotated directly (3):
- AT3G62120 (Class II aaRS and biotin synthetases superfamily protein): involved in, IEA; IBA
- AT5G10880 (tRNA synthetase-related / tRNA ligase-like protein): involved in, IEA
- OVA6 (Class II aaRS and biotin synthetases superfamily protein): involved in, IEA; IBA

GO term: prolyl-tRNA aminoacylation
The process of coupling proline to prolyl-tRNA, catalyzed by prolyl-tRNA synthetase. The prolyl-tRNA synthetase is a class-II synthetase. The activated amino acid is transferred to the 3'-OH group of a methionine-accetping tRNA.
Identifier: GO:0006433
Parent terms: is a tRNA aminoacylation for protein translation
